Organism: Homo sapiens
Source: Gene Ontology annotations
Aspect: biological process
Evidence codes: IMP mutant phenotype

Genes annotated directly (1):
- GATA6 (GATA binding protein 6): involved in, IMP PMID:21127043

GO term: negative regulation of transforming growth factor beta2 production
Any process that stops, prevents, or reduces the frequency, rate, or extent of production of transforming growth factor-beta2.
Identifier: GO:0032912
Synonyms: down regulation of transforming growth factor-beta2 production; down-regulation of transforming growth factor-beta2 production; downregulation of transforming growth factor-beta2 production; negative regulation of TGF-B2 production; negative regulation of TGFB2 production; negative regulation of transforming growth factor-beta2 production
Parent terms: is a regulation of transforming growth factor beta2 production; is a negative regulation of transforming growth factor beta production
Regulates: negatively regulates transforming growth factor beta2 production
